Organism: Mus musculus
Source: miEAA, GO Annotations indirect mature

microRNAs (155):
mmu-miR-100-5p, mmu-miR-101a-3p, mmu-miR-101b-3p, mmu-miR-105, mmu-miR-106a-5p, mmu-miR-106b-5p, mmu-miR-10a-5p, mmu-miR-10b-5p, mmu-miR-1187, mmu-miR-1195, mmu-miR-1198-5p, mmu-miR-1199-5p, mmu-miR-124-3p, mmu-miR-125a-5p, mmu-miR-126a-3p, mmu-miR-126a-5p, mmu-miR-129-1-3p, mmu-miR-129-2-3p, mmu-miR-129-5p, mmu-miR-133a-3p, mmu-miR-138-5p, mmu-miR-139-5p, mmu-miR-144-3p, mmu-miR-146a-5p, mmu-miR-146b-5p,
mmu-miR-149-5p, mmu-miR-150-5p, mmu-miR-155-3p, mmu-miR-155-5p, mmu-miR-15a-5p, mmu-miR-16-5p, mmu-miR-17-3p, mmu-miR-17-5p, mmu-miR-1894-5p, mmu-miR-1896, mmu-miR-1928, mmu-miR-195a-5p, mmu-miR-1983, mmu-miR-199a-5p, mmu-miR-1a-3p, mmu-miR-1b-5p, mmu-miR-200a-3p, mmu-miR-204-5p, mmu-miR-20a-5p, mmu-miR-20b-5p, mmu-miR-210-3p, mmu-miR-2139, mmu-miR-217-5p, mmu-miR-22-3p, mmu-miR-221-3p,
mmu-miR-222-3p, mmu-miR-223-3p, mmu-miR-24-3p, mmu-miR-26a-5p, mmu-miR-290a-5p, mmu-miR-291a-3p, mmu-miR-291a-5p, mmu-miR-291b-5p, mmu-miR-292a-5p, mmu-miR-294-3p, mmu-miR-295-3p, mmu-miR-297a-5p, mmu-miR-297b-3p, mmu-miR-297b-5p, mmu-miR-297c-5p, mmu-miR-298-5p, mmu-miR-29b-3p, mmu-miR-301b-3p, mmu-miR-302a-3p, mmu-miR-302b-3p, mmu-miR-302d-3p, mmu-miR-3064-5p, mmu-miR-3081-3p, mmu-miR-3082-5p, mmu-miR-3085-3p,
mmu-miR-3087-3p, mmu-miR-3089-5p, mmu-miR-3095-5p, mmu-miR-3098-5p, mmu-miR-30a-5p, mmu-miR-30b-5p, mmu-miR-30c-5p, mmu-miR-30d-5p, mmu-miR-30e-5p, mmu-miR-3102-5p, mmu-miR-3108-5p, mmu-miR-3110-5p, mmu-miR-323-5p, mmu-miR-324-3p, mmu-miR-329-3p, mmu-miR-33-5p, mmu-miR-338-3p, mmu-miR-339-5p, mmu-miR-340-5p, mmu-miR-3470b, mmu-miR-3471, mmu-miR-3473c, mmu-miR-3473d, mmu-miR-34a-5p, mmu-miR-34b-5p,
mmu-miR-362-3p, mmu-miR-363-5p, mmu-miR-381-3p, mmu-miR-384-5p, mmu-miR-412-3p, mmu-miR-434-3p, mmu-miR-466a-3p, mmu-miR-466a-5p, mmu-miR-466b-3p, mmu-miR-466c-3p, mmu-miR-466d-3p, mmu-miR-466d-5p, mmu-miR-466e-3p, mmu-miR-466e-5p, mmu-miR-466f-3p, mmu-miR-466i-3p, mmu-miR-466i-5p, mmu-miR-466k, mmu-miR-466l-5p, mmu-miR-466m-3p, mmu-miR-466n-5p, mmu-miR-466o-3p, mmu-miR-466p-3p, mmu-miR-466p-5p, mmu-miR-467g,
mmu-miR-487b-3p, mmu-miR-490-3p, mmu-miR-499-5p, mmu-miR-504-5p, mmu-miR-5101, mmu-miR-511-3p, mmu-miR-5119, mmu-miR-5125, mmu-miR-5127, mmu-miR-5135, mmu-miR-539-3p, mmu-miR-541-5p, mmu-miR-568, mmu-miR-582-5p, mmu-miR-669d-5p, mmu-miR-674-5p, mmu-miR-690, mmu-miR-703, mmu-miR-706, mmu-miR-709, mmu-miR-759, mmu-miR-760-3p, mmu-miR-7b-5p, mmu-miR-804, mmu-miR-876-5p,
mmu-miR-883a-5p, mmu-miR-9-5p, mmu-miR-93-5p, mmu-miR-99a-5p, mmu-miR-99b-5p

microRNA set: macrophage differentiation (GO:0030225)
